GO term: protein kinase inhibitor activity
Species: Nakaseomyces glabratus CBS 138
Database: Gene Ontology annotations
Description: Binds to and stops, prevents or reduces the activity of a protein kinase.
Identifier: GO:0004860
Parent terms: is a kinase inhibitor activity; is a protein kinase regulator activity
Aspect: molecular function
Evidence codes: IEA electronic annotation

Genes annotated directly (1):
- CAGL0F06853g: enables, IEA
